Cell type: CD8+ T cell, Eye, Uveal melanoma
Species: Homo sapiens
Database: CellMarker 2.0
Cell Ontology: CL:0000625
Papers: Single-cell analysis reveals new evolutionary complexity in uveal melanoma. Nature communications 2020 (PMID 31980621)
Tissue: Eye
Condition: Uveal melanoma

Marker genes (1):
- LAG3 (lymphocyte activating 3): experiment (PMID 31980621)
